Organism: Homo sapiens
Source: miEAA, miRBase Seed family mature

microRNAs (1):
hsa-miR-548an

microRNA set: AAAGGCA
